# Mast cells, Kidney

Organism: Mus musculus
Source: singleCellBase
Tissue: Kidney

Markers, PMID 32970632 (3):
- Ccl3 (C-C motif chemokine ligand 3)
- Ccl4 (C-C motif chemokine ligand 4)
- ler3

Subtypes: Mast cells_basophils
Papers: Single cell transcriptomics of Mouse kidney transplants reveals a myeloid cell pathway for transplant rejection
